# AWAR(WBbt:0003830)

Organism: Caenorhabditis elegans
Source: WormEnrichr library Anatomic Associations WormBase 2018
Set type: genes associated with an anatomical structure

Genes (43):
arr-1 C33A12.4 cank-26 daf-2 daf-25 dkf-2 dsc-1 flp-19 gcy-2 gpa-3 gpa-5 gpa-6 ins-1 K07C11.10 kin-29 lin-11 mir-124 ncs-1 nphp-1 npr-5 ocr-1 ocr-2 odr-10 odr-3 odr-4
odr-7 odr-8 oig-8 osm-9 pgp-2 pkc-1 pnc-1 spin-3 sra-13 sra-17 srab-9 srh-74 srx-47 tax-6 tba-9 tbb-4 trpa-1 Y55D5A.1
